Organism: Caenorhabditis elegans
Source: WormEnrichr library GO Cellular Component AutoRIF Predicted zscore
Set type: genes predicted for the term from their co-expression with genes already linked to it

Genes (200):
memi-1, rtel-1, aap-1, cbd-1, ythc-2, chl-1, citk-2, C09D4.4, gon-4, glh-3, Y57A10A.1, lotr-1, aspm-1, parp-1, heri-1, icp-1, hcp-4, npp-9, klc-1, bath-34, ntl-2.2, oops-1, ztf-20, duo-1, egg-3,
tbcd-1, rnp-8, polq-1, dna-2, wdr-5.3, wago-4, glh-2, bath-12, C16A11.3, K11H3.4, F26F2.7, orc-1, C16A11.5, hrpk-2, K05C4.4, rpap-2, hpo-40, ect-2, msh-2, snpc-4, rrf-3, smc-4, cin-4, puf-11, snpc-1.2,
wago-1, K12D12.5, such-1, H05L14.2, C32D5.10, Y43E12A.3, smgl-2, tim-1, hrde-1, F52C6.3, ints-2, npp-6, rme-2, F57C9.4, memi-2, pid-5, mut-7, npp-21, C27D9.1, puf-8, nmy-2, msh-6, Y37H2A.18, xnd-1, rev-3,
hcp-1, kca-1, klp-19, rga-3, B0511.12, C28A5.1, herd-1, R11D1.1, Y57A10A.31, gld-3, ego-1, nefr-1, T23H2.3, nfx-1, B0001.2, cpb-3, C50F2.2, C50E3.5, R119.1, ani-2, sin-3, apc-1, bltp-2, him-17, nemp-1,
lex-1, F54E12.2, coh-4, met-2, sumv-1, ced-3, let-99, usp-48, plk-2, rmh-1, F45F2.10, R06C7.2, C50B6.3, ztf-1, chs-1, F54D10.4, him-1, C08F8.3, cku-70, tbc-2, bath-19, htp-3, M116.5, pold-1, ZK973.1,
ima-2, T07C4.3, wrn-1, sep-1, C30G12.6, mip-2, sqv-5, Y57A10A.4, rod-1, F26G1.1, prg-1, gla-3, athp-2, Y53F4B.9, K11H3.8, apc-17, aka-1, R10H10.7, isw-1, btf-1, glp-1, deps-1, Y53C12A.11, K09D9.12, mre-11,
hcp-2, dgtr-1, T21B10.3, F56C9.6, smc-6, gsox-1, M01F1.8, F01G4.4, nos-1, mel-28, C16C8.12, ZK809.5, spd-5, zim-3, T24D1.2, msh-5, npp-15, clk-2, zyg-9, R07B7.2, syp-5, C06A5.8, scc-1, zwl-1, npp-14,
Y53C10A.1, cyp-31A3, H04D03.2, rcor-1, xpf-1, mip-1, C27F2.7, Y48G1BL.5, rad-54.L, plk-1, pole-1, F25G6.9, npp-10, duo-3, him-6, hira-1, dog-1, T26A5.2, wee-1.3, sun-1, athp-1, cye-1, D1044.6, egg-2, C16A11.4

Set: replication fork (GO:0005657)
